Organism: Homo sapiens
Source: CellMarker 2.0
Tissue: Peripheral blood
Condition: Etastatic melanoma

Marker genes (6):
- CCR7 (C-C motif chemokine receptor 7): experiment (PMID 32369447)
- CD8A (CD8 subunit alpha): reported as CD8; experiment (PMID 32369447)
- FAS (Fas cell surface death receptor): reported as CD95; experiment (PMID 32369447)
- CD45RO: experiment (PMID 32369447)
- CD4 (CD4 molecule): experiment (PMID 32369447)
- IL7R (interleukin 7 receptor): reported as CD127; experiment (PMID 32369447)

Cell type: Central memory T cell, Peripheral blood, Etastatic melanoma
Cell Ontology: CL:0000813
Papers: Nivolumab and ipilimumab are associated with distinct immune landscape changes and response-associated immunophenotypes. JCI insight 2020 (PMID 32369447)
